# PD230825

Organism: Homo sapiens
Source: Probes & Drugs

Targets (13):
- RORC (RAR related orphan receptor C): biochemical pActivity 4.62
- KMT2A (lysine methyltransferase 2A): biochemical pActivity 4.45
- LMNA (lamin A/C): biochemical pActivity 4.9
- L3MBTL1 (L3MBTL histone methyl-lysine binding protein 1): biochemical pActivity 5.1
- BRD4 (bromodomain containing 4): biochemical pActivity 5.28
- MAPT (microtubule associated protein tau): biochemical pActivity 5.03
- CAWG_05553: cellular pActivity 4.91
- HTT (huntingtin): biochemical pActivity 5.45
- HSP90AA1 (heat shock protein 90 alpha family class A member 1): biochemical pActivity 5.42
- FBXO3 (F-box protein 3): biochemical pActivity 4.45
- MEN1 (menin 1): biochemical pActivity 4.95
- MITF (melanocyte inducing transcription factor): cellular pActivity 4.83
- PF3D7_1443900: biochemical pActivity 5.29
